Organism: Homo sapiens
Source: DSigDB
Evidence: kinase inhibitor profiling, GSK panel

Targets (4):
- MAPK14 (mitogen-activated protein kinase 14): 13.01% of control activity at 1uM
- ERBB4 (erb-b2 receptor tyrosine kinase 4): -7.71% of control activity at 1uM
- KIT (KIT proto-oncogene, receptor tyrosine kinase): 14.76% of control activity at 1uM
- YES1 (YES proto-oncogene 1, Src family tyrosine kinase): 4.25% of control activity at 1uM

Compound: GW827106X
